Organism: Homo sapiens
Source: Harmonizome dataset DISEASES Text-mining Gene-Disease Association Evidence Scores 2025
Set type: disease
Association: gene-disease associations from automated text-mining of biomedical literature
Measurement: association by text-mining

Genes (11):
REN, EDNRA, EDN1, AGT, ARAF, TTN, FKBP14, B3GALT6, CHST14, B4GALT7, ZNF469

Set: Perinephritis
